Organism: Homo sapiens
Source: DISEASES (Jensen lab), knowledge channel; confidence from 1 to 5

Genes annotated directly: confidence 5, MedlinePlus (33):
ADNP AFF2 AHDC1 ARID1A ARID1B ARID2 ARX DNMT3A DPF2 FOXP2 HIVEP2 MECP2 PACS1 PGAP2 PHF8 PIGO PIGV POGZ PPP2R5D PQBP1 PRPS1 SETBP1 SLC9A6 SLITRK1 SMARCA4
SMARCB1 SMARCC2 SMARCE1 SMS SOX11 SOX4 SYNGAP1 UBE3B

Further genes annotated to more specific terms (123):
- ELN (elastin)
- OCA2 (OCA2 melanosomal transmembrane protein)
- GATM (glycine amidinotransferase)
- L1CAM (L1 cell adhesion molecule)
- AANAT (aralkylamine N-acetyltransferase)
- ACTG1 (actin gamma 1)
- DNAJC30 (DnaJ heat shock protein family (Hsp40) member C30)
- POLG (DNA polymerase gamma, catalytic subunit)
- RAB3GAP2 (RAB3 GTPase activating non-catalytic protein subunit 2)
- KCNK9 (potassium two pore domain channel subfamily K member 9)
- PDHX (pyruvate dehydrogenase complex component X)
- HDAC8 (histone deacetylase 8)
- SMC3 (structural maintenance of chromosomes 3)
- CLDN3 (claudin 3)
- CDKL5 (cyclin dependent kinase like 5)
- PAX6 (paired box 6)
- FGD1 (FYVE, RhoGEF and PH domain containing 1)
- MED12 (mediator complex subunit 12)
- TWNK (twinkle mtDNA helicase)
- METTL27 (methyltransferase like 27)
- RAB18 (RAB18, member RAS oncogene family)
- EHMT1 (euchromatic histone lysine methyltransferase 1)
- NSUN5 (NOP2/Sun RNA methyltransferase 5)
- PDP1 (pyruvate dehydrogenase phosphatase catalytic subunit 1)
- AADAC (arylacetamide deacetylase)
- LAMP2 (lysosome associated membrane protein 2)
- ACOX1 (acyl-CoA oxidase 1)
- HPRT1 (hypoxanthine phosphoribosyltransferase 1)
- FKBP6 (FKBP prolyl isomerase family member 6 (inactive))
- OFD1 (OFD1 centriole and centriolar satellite protein)
- CASK (calcium/calmodulin dependent serine protein kinase)
- PNKP (polynucleotide kinase 3'-phosphatase)
- NCF1 (neutrophil cytosolic factor 1)
- BAZ1B (bromodomain adjacent to zinc finger domain 1B)
- FMR1 (fragile X messenger ribonucleoprotein 1)
- STX1A (syntaxin 1A)
- GTF2IRD1 (GTF2I repeat domain containing 1)
- SLC16A2 (solute carrier family 16 member 2)
- DLAT (dihydrolipoamide S-acetyltransferase)
- C1QA (complement C1q A chain)
- KANSL1 (KAT8 regulatory NSL complex subunit 1)
- UPF3B (UPF3B regulator of nonsense mediated mRNA decay)
- ANKRD11 (ankyrin repeat domain 11)
- MIR17HG (miR-17-92a-1 cluster host gene)
- ABCA3 (ATP binding cassette subfamily A member 3)
- MLXIPL (MLX interacting protein like)
- BUB1B (BUB1 mitotic checkpoint serine/threonine kinase B)
- EIF4H (eukaryotic translation initiation factor 4H)
- TBC1D24 (TBC1 domain family member 24)
- WT1 (WT1 transcription factor)
- TBC1D20 (TBC1 domain family member 20)
- GTF2IRD2 (GTF2I repeat domain containing 2)
- SETX (senataxin)
- KAT6B (lysine acetyltransferase 6B)
- STIM1 (stromal interaction molecule 1)
- BCL7B (BAF chromatin remodeling complex subunit BCL7B)
- EFTUD2 (elongation factor Tu GTP binding domain containing 2)
- GPC4 (glypican 4)
- ZEB2 (zinc finger E-box binding homeobox 2)
- DCAF17 (DDB1 and CUL4 associated factor 17)
- ABHD11 (abhydrolase domain containing 11)
- SMARCA2 (SWI/SNF related BAF chromatin remodeling complex subunit ATPase 2)
- GAMT (guanidinoacetate N-methyltransferase)
- FLNA (filamin A)
- XRCC1 (X-ray repair cross complementing 1)
- TBL2 (transducin beta like 2)
- BUD23 (BUD23 rRNA methyltransferase and ribosome maturation factor)
- CREBBP (CREB binding lysine acetyltransferase)
- RAB3GAP1 (RAB3 GTPase activating protein catalytic subunit 1)
- hsa-miR-590-5p
- FZD9 (frizzled class receptor 9)
- SIL1 (SIL1 nucleotide exchange factor)
- LIMK1 (LIM domain kinase 1)
- CTNND2 (catenin delta 2)
- ATP7A (ATPase copper transporting alpha)
- LAT2 (linker for activation of T cells family member 2)
- BRD4 (bromodomain containing 4)
- PDHB (pyruvate dehydrogenase E1 subunit beta)
- TCF4 (transcription factor 4)
- IDS (iduronate 2-sulfatase)
- AARS1 (alanyl-tRNA synthetase 1)
- PIGA (phosphatidylinositol glycan anchor biosynthesis class A)
- C1QB (complement C1q B chain)
- ACTB (actin beta)
- SATB2 (SATB homeobox 2)
- APOE (apolipoprotein E)
- SMC1A (structural maintenance of chromosomes 1A)
- GTF2I (general transcription factor IIi)
- ORAI1 (ORAI calcium release-activated calcium modulator 1)
- RAD21 (RAD21 cohesin complex component)
- TRIP13 (thyroid hormone receptor interactor 13)
- APTX (aprataxin)
- VPS37D (VPS37D subunit of ESCRT-I)
- ATRX (ATRX chromatin remodeler)
- TMCO1 (transmembrane and coiled-coil domains 1)
- SLC6A8 (solute carrier family 6 member 8)
- SPG11 (SPG11 vesicle trafficking associated, spatacsin)
- NAT2 (N-acetyltransferase 2)
- TIMM8A (translocase of inner mitochondrial membrane 8A)
- EP300 (EP300 lysine acetyltransferase)
- PIK3R5 (phosphoinositide-3-kinase regulatory subunit 5)
- TMEM270 (transmembrane protein 270)
- CLDN4 (claudin 4)
- RELN (reelin)
- CEP57 (centrosomal protein 57)
- TRIM50 (tripartite motif containing 50)
- RFC2 (replication factor C subunit 2)
- C1QC (complement C1q C chain)
- MAOA (monoamine oxidase A)
- VPS13B (vacuolar protein sorting 13 homolog B)
- CLIP2 (CAP-Gly domain containing linker protein 2)
- TUBA1A (tubulin alpha 1a)
- RPS6KA3 (ribosomal protein S6 kinase A3)
- APP (amyloid beta precursor protein)
- SACS (sacsin molecular chaperone)
- PDHA1 (pyruvate dehydrogenase E1 subunit alpha 1)
- MYCN (MYCN proto-oncogene, bHLH transcription factor)
- CST3 (cystatin C)
- BDNF (brain derived neurotrophic factor)
- NIPBL (NIPBL cohesin loading factor)
- ITPR1 (inositol 1,4,5-trisphosphate receptor type 1)
- ABCD1 (ATP binding cassette subfamily D member 1)
- GPC3 (glypican 3)

Term: specific developmental disorder
A developmental disorder of mental health that categorizes specific learning disabilities and developmental disorders affecting coordination.
Identifier: DOID:0060038
Parent terms: is a developmental disorder of mental health
Child terms with annotated genes: intellectual disability (145); communication disorder (13); tic disorder (1); learning disability (2)
